Organism: Homo sapiens
Source: Harmonizome dataset Reactome Pathways 2014
Set type: pathway

Genes (54):
GPC5, SLC35D2, GPC6, IDS, B3GAT2, B3GAT1, B3GALT6, B4GALT7, VCAN, GPC4, HS6ST2, CSPG4, HS3ST3A1, NDST1, B3GAT3, GPC2, CSPG5, SGSH, NDST4, BGN, NCAN, NDST2, SDC4, HS3ST2, HS3ST4,
GPC3, EXT2, HS3ST6, AGRN, GXYLT2, GLB1L, DCN, SDC1, GLB1, HPSE, BCAN, NDST3, HPSE2, SDC3, HSPG2, SDC2, HS3ST1, HS3ST3B1, HS2ST1, GXYLT1, HS3ST5, EXT1, HS6ST3, IDUA, GPC1,
GLCE, GUSB, HS6ST1, NAGLU

Set: Heparan sulfate/heparin (HS-GAG) metabolism
Link: http://www.reactome.org/PathwayBrowser/#/R-HSA-1638091
